# pyrimidine ribonucleotide salvage

Organism: Gallus gallus
Source: Gene Ontology annotations
Aspect: biological process
Evidence codes: IEA electronic annotation

The pathway by which pyrimidine bases or pyrimidine ribonucleosides from pyrimidine nucleotide breakdown are converted back to pyrimidine ribonucleotides. The salvage pathway is important where there is no de novo pyrimidine nucleotide biosynthesis.

Genes annotated directly (1):
- NME6 (NME/NM23 nucleoside diphosphate kinase 6): involved in, IEA

Further genes annotated to more specific terms (4):
- CDA (cytidine deaminase)
- UCK1 (uridine-cytidine kinase 1)
- UCK2 (uridine-cytidine kinase 2)
- UPP1 (uridine phosphorylase 1)

Identifier: GO:0010138
Parent terms: is a pyrimidine ribonucleotide biosynthetic process; is a pyrimidine nucleotide salvage
Child terms with annotated genes: UMP salvage (4); CTP salvage (2)
